Organism: Homo sapiens
Source: DisGeNET, all sources
Class: Neoplastic Process

Score 0.3 or more (2):
- FIP1L1 (factor interacting with PAPOLA and CPSF1)
- PDGFRA (platelet derived growth factor receptor alpha)

Score below 0.1, mostly text-mined (16):
BCR CX3CR1 SLC26A3 FCER2 CBLIF HLA-DRB1 ICAM1 IFNG NOS2 CCL25 PCLAF RRAGA GPR160 P2RY12 RBM45 VN1R17P

Disease: Eosinophilic leukemia
UMLS: C0206142
